Gene set: LINC00221
Species: Homo sapiens
Database: Enrichr library lncHUB lncRNA Co-Expression
Set type: genes whose expression correlates most with the named gene across public RNA-seq samples
Resource: https://amp.pharm.mssm.edu/lnchub/

Genes (100):
GAGE12C, MS4A13, PAGE2B, SLC25A13, MAGEA3, CTAG2, GAGE12G, CT47A9, TGIF2LY, GAGE12H, MAGEC1, TSPY3, CT47A6, TP53TG3E, RFPL4B, CT55, CT47A4, RPL10L, SSX2, FAM133A, MAGEA1, XAGE5, GAGE2E, WDCP, TP53TG3B,
SSX2B, OR8A1, RBMY1A1, MAGEA10, VARS1, XAGE1A, PPP4R3C, TSPY2, RBMY1F, RBMY1J, GAGE13, GAGE12B, COX7B2, PRAME, MAGEB2, SSX7, SSX1, ADSL, CT47A5, THOC5, PAGE2, RBMY1E, GAGE12E, MAGEC2, GAGE10,
CTAG1B, GTSF1, RBMY1B, MAGEA6, FOXR2, CSAG3, CSAG2, TSPY1, CT47A2, ZNF280A, TSPY9, MAGEB1, CT47A7, GAGE1, OR8G5, WDR46, RPUSD3, GAGE12J, CSAG1, NAA11, MAGEA2B, TUBA3C, DCAF4L2, CT47A12, PAGE5,
CT47A11, SSX3, TPTE, GAGE12D, CT47A8, TSPY4, XAGE1B, TP53TG3C, CT47A1, MAGEA12, MAGEA2, CT47A3, TEX13C, GAGE12F, CT47A10, CTAG1A, TP53TG3, DCAF8L2, DDX53, TSPY8, GAGE2A, TP53TG3F, RBMY1D, TGIF2LX, ZNF595
